GO term: regulation of antifungal innate immune response
Species: Arabidopsis thaliana
Database: Gene Ontology annotations
Description: Any process that modulates the frequency, rate or extent of an antifungal innate immune response.
Identifier: GO:1905034
Parent terms: is a regulation of innate immune response; is a regulation of defense response to fungus
Regulates: regulates antifungal innate immune response
Child terms with annotated genes: positive regulation of antifungal innate immune response (1)
Aspect: biological process
Evidence codes: IMP mutant phenotype

Genes annotated directly (1):
- TMM (Leucine-rich repeat (LRR) family protein): involved in, IMP PMID:27446127

Further genes annotated to more specific terms (1):
AT3G01310
